Organism: Homo sapiens
Source: CellMarker 2.0
Tissue: Brain
Condition: normal

Marker genes (3):
- PAX7 (paired box 7): experiment (PMID 30581079)
- PAX3 (paired box 3): experiment (PMID 30581079)
- MSX1 (msh homeobox 1): experiment (PMID 30581079)

Cell type: Dorsal anterior hindbrain cell, Brain
Papers: Identification of Embryonic Neural Plate Border Stem Cells and Their Generation by Direct Reprogramming from Adult Human Blood Cells. Cell stem cell 2019 (PMID 30581079)
